# Mllt10 (myeloid/lymphoid or mixed-lineage leukemia; translocated to, 10)

Organism: Mus musculus
Source: RegNetwork

Targets (4):
- Foxp3 (forkhead box P3)
- Pou5f1 (POU domain, class 5, transcription factor 1)
- Stat1 (signal transducer and activator of transcription 1)
- Zbtb3 (zinc finger and BTB domain containing 3)
